# TG(16:1(9Z)/22:2(13Z,16Z)/20:2n6)

Organism: Homo sapiens
Source: Harmonizome dataset HMDB Metabolites of Enzymes
Set type: metabolite
Association: protein-metabolite associations by manual literature curation
Measurement: association by literature curation

Genes (34):
APOA1 APOA4 APOA5 APOB APOC3 APOE CD36 CEL CES1 CETP CPT1A CPT1B CPT2 DGAT1 DGAT2 LIPA LIPC LIPE LIPF LIPG LPL MGLL MOGAT1 MOGAT2 MOGAT3
MTTP P4HB PLB1 PNLIP PNLIPRP1 PNLIPRP2 PNPLA3 PNPLA4 SLC27A1

Link: http://www.hmdb.ca/metabolites/HMDB48862
